# osteogenesis imperfecta

Organism: Rattus norvegicus
Source: Alliance of Genome Resources disease annotations
Evidence codes: IEA electronic annotation

An osteochondrodysplasia that has material basis in a deficiency in type-I collagen which results in brittle bones and defective connective tissue.

Associated genes (7):
- Col1a1 (collagen type I alpha 1 chain): implicated via orthology, IEA based on COL1A1 (Hsa); IEA based on COL1A1 (Hsa), Col1a1 (Mmu), col1a1a (Dre), col1a1b (Dre)
- Smpd3 (sphingomyelin phosphodiesterase 3): implicated via orthology, IEA based on Smpd3 (Mmu)
- Ccdc134 (coiled-coil domain containing 134): implicated via orthology, IEA based on CCDC134 (Hsa)
- Col1a2 (collagen type I alpha 2 chain): implicated via orthology, IEA based on COL1A2 (Hsa), Col1a2 (Mmu), col1a2 (Dre)
- Phldb1 (pleckstrin homology-like domain, family B, member 1): implicated via orthology, IEA based on PHLDB1 (Hsa)
- Smad4 (SMAD family member 4): implicated via orthology, IEA based on Smad4 (Mmu)
- Bmp1 (bone morphogenetic protein 1): implicated via orthology, IEA based on bmp1a (Dre)

Further genes annotated to more specific terms (22):
P3h1, Tent5a, Kdelr2, Sec24d, Lrp5, Tmem38b, Mesd, Ppib, Fkbp10, Serpinf1, Sparc, Crtap, Creb3l1, Suco, Sp7, Wnt1, Plod2, Ano5, Mbtps2, P4hb, Ifitm5, Serpinh1

Identifier: DOID:12347
Synonyms: brittle bone disease; Fragilitas Ossium; Lobstein's Disease; Lobstein's syndrome; Lobstein Disease; Lobsteins Disease
Parent terms: is a osteochondrodysplasia; is a collagen disease
Child terms with annotated genes: Bruck syndrome (1); Cole-Carpenter syndrome (2); osteoporosis-pseudoglioma syndrome (1); osteogenesis imperfecta type 1 (1); osteogenesis imperfecta type 8 (1); osteogenesis imperfecta type 7 (1); osteogenesis imperfecta type 17 (1); osteogenesis imperfecta type 3 (3); osteogenesis imperfecta type 4 (2); osteogenesis imperfecta type 2 (3); osteogenesis imperfecta type 13 (1); osteogenesis imperfecta type 14 (1); osteogenesis imperfecta type 5 (2); osteogenesis imperfecta type 16 (1); osteogenesis imperfecta type 10 (1); osteogenesis imperfecta type 15 (1); osteogenesis imperfecta type 12 (1); osteogenesis imperfecta type 9 (1); osteogenesis imperfecta type 6 (1); osteogenesis imperfecta type 11 (1); gnathodiaphyseal dysplasia (1); osteogenesis imperfecta type 19 (1); osteogenesis imperfecta type 18 (1); osteogenesis imperfecta type 20 (1); osteogenesis imperfecta type 21 (1)
